oxidized DNA binding
Sus scrofa, Gene Ontology annotations

Binding to a DNA region containing an oxidized residue.

Identifier: GO:0032356
Synonyms: oxidised DNA binding
Parent terms: is a damaged DNA binding
Child terms with annotated genes: oxidized purine DNA binding (7)
Aspect: molecular function
Evidence codes: IEA electronic annotation

Genes annotated directly (1):
- XRCC1 (X-ray repair cross complementing 1): enables, IEA

Further genes annotated to more specific terms (7):
- BLM (BLM RecQ like helicase)
- MSH2 (mutS homolog 2)
- WRN (WRN RecQ like helicase)
- POT1 (protection of telomeres 1)
- MUTYH (mutY DNA glycosylase)
- MSH6 (mutS homolog 6)
- RECQL4 (RecQ like helicase 4)
